Organism: Dictyostelium discoideum
Source: Gene Ontology annotations
Aspect: cellular component
Evidence codes: IBA biological aspect of ancestor; IEA electronic annotation

Genes annotated directly (2):
- eIF3s6 (eIF-3 p48): part of, IBA; IEA
- eIF3s10 (eIF-3 theta): part of, IBA

GO term: eukaryotic translation initiation factor 3 complex, eIF3e
An eukaryotic translation initiation factor 3 complex that contains the PCI-domain protein eIF3e.
Identifier: GO:0071540
Synonyms: eIF3e-containing eukaryotic translation initiation factor 3 complex
Parent terms: is a eukaryotic translation initiation factor 3 complex
